Organism: Homo sapiens
Source: Harmonizome dataset HMDB Metabolites of Enzymes
Set type: metabolite
Association: protein-metabolite associations by manual literature curation
Measurement: association by literature curation

Genes (34):
APOA1, APOA4, APOA5, APOB, APOC3, APOE, CD36, CEL, CES1, CETP, CPT1A, CPT1B, CPT2, DGAT1, DGAT2, LIPA, LIPC, LIPE, LIPF, LIPG, LPL, MGLL, MOGAT1, MOGAT2, MOGAT3,
MTTP, P4HB, PLB1, PNLIP, PNLIPRP1, PNLIPRP2, PNPLA3, PNPLA4, SLC27A1

Set: TG(16:0/22:5(7Z,10Z,13Z,16Z,19Z)/20:4(5Z,8Z,11Z,14Z))
Link: http://www.hmdb.ca/metabolites/HMDB44602
